microRNA set: 3'-5' RNA helicase activity (GO:0034458)
Species: Homo sapiens
Database: miEAA, GO Annotations indirect mature

microRNAs (81):
hsa-let-7a-5p, hsa-let-7b-5p, hsa-let-7c-5p, hsa-miR-1247-3p, hsa-miR-125b-5p, hsa-miR-1273h-5p, hsa-miR-1297, hsa-miR-1304-3p, hsa-miR-145-5p, hsa-miR-148b-5p, hsa-miR-149-5p, hsa-miR-16-5p, hsa-miR-1915-3p, hsa-miR-200b-3p, hsa-miR-211-3p, hsa-miR-25-3p, hsa-miR-26a-5p, hsa-miR-26b-5p, hsa-miR-27b-3p, hsa-miR-30b-3p, hsa-miR-30c-1-3p, hsa-miR-30c-2-3p, hsa-miR-30c-5p, hsa-miR-3122, hsa-miR-3127-3p,
hsa-miR-3130-3p, hsa-miR-3180-5p, hsa-miR-320a-3p, hsa-miR-34a-5p, hsa-miR-3649, hsa-miR-3682-3p, hsa-miR-3689a-3p, hsa-miR-3689b-3p, hsa-miR-3689c, hsa-miR-3913-5p, hsa-miR-4252, hsa-miR-4277, hsa-miR-4294, hsa-miR-4314, hsa-miR-4326, hsa-miR-4438, hsa-miR-4465, hsa-miR-4475, hsa-miR-450a-1-3p, hsa-miR-4760-5p, hsa-miR-4772-3p, hsa-miR-484, hsa-miR-505-3p, hsa-miR-5195-3p, hsa-miR-548c-3p,
hsa-miR-551b-5p, hsa-miR-627-3p, hsa-miR-6513-5p, hsa-miR-659-5p, hsa-miR-665, hsa-miR-6731-5p, hsa-miR-6736-3p, hsa-miR-6756-3p, hsa-miR-6760-5p, hsa-miR-6764-5p, hsa-miR-6779-5p, hsa-miR-6780a-5p, hsa-miR-6787-3p, hsa-miR-6788-5p, hsa-miR-6807-5p, hsa-miR-6872-3p, hsa-miR-6874-3p, hsa-miR-6890-3p, hsa-miR-6892-5p, hsa-miR-7106-3p, hsa-miR-7113-5p, hsa-miR-7151-3p, hsa-miR-767-5p, hsa-miR-8061, hsa-miR-8085,
hsa-miR-887-5p, hsa-miR-924, hsa-miR-93-3p, hsa-miR-941, hsa-miR-96-5p, hsa-miR-98-5p
